Organism: Homo sapiens
Source: Harmonizome dataset HuBMAP ASCT+B Augmented with RNA-seq Coexpression
Set type: cell type
Association: gene-cell type associations from curated genetic association studies
Measurement: association by various assays and literature curation

Genes (45):
TYROBP MYO1F TIPE2 TAGAP CD300LF PTPRC PLEK NCF1C CLEC7A HCK NCF1B LST1 SIGLEC7 LILRA1 RNASE6 PARVG NCF4 LCP2 ITGAL ITGAX NCF1 SPI1 FGR CYTH4 SNX20
DOK2 CD300A AOAH ARHGAP9 BIN2 SIGLEC9 FUT4 LILRB2 FCGR3B SASH3 FCER1G CD53 AIF1 MNDA C1orf162 CORO1A CLEC12A DPEP2 CSF3R JAML

Gene set: Respiratory system_CT1_neutrophil
